ABC transporter-like
Saccharomyces cerevisiae, YeastEnrichr library InterPro Domains 2019

Set type: genes whose proteins contain a domain or belong to a family

Genes (28):
PDR11, RLI1, GCN20, ATM1, MDL1, PDR18, BPT1, ARB1, PDR12, YCF1, CAF16, YOR1, YBT1, SNQ2, PDR10, VMR1, PXA2, NEW1, MDL2, AUS1, HEF3, PDR15, PXA1, STE6, ADP1,
NFT1, YEF3, PDR5
